Organism: Homo sapiens
Source: miEAA, NPInter mature

microRNAs (82):
hsa-miR-302e, hsa-miR-335-3p, hsa-miR-374a-3p, hsa-miR-1827, hsa-miR-17-3p, hsa-miR-1297, hsa-miR-26b-3p, hsa-miR-520a-3p, hsa-miR-217-5p, hsa-miR-520d-3p, hsa-miR-93-3p, hsa-miR-449c-3p, hsa-miR-377-3p, hsa-miR-519d-3p, hsa-miR-20b-3p, hsa-miR-4306, hsa-miR-922, hsa-miR-1226-3p, hsa-miR-106a-3p, hsa-miR-20a-3p, hsa-miR-944, hsa-miR-1287-5p, hsa-miR-338-3p, hsa-miR-101-3p, hsa-miR-30e-3p,
hsa-miR-3065-3p, hsa-miR-520c-3p, hsa-miR-103a-2-5p, hsa-miR-30d-3p, hsa-miR-4301, hsa-miR-4289, hsa-miR-373-3p, hsa-miR-526b-3p, hsa-miR-1304-5p, hsa-miR-512-3p, hsa-miR-3163, hsa-miR-369-3p, hsa-miR-568, hsa-miR-153-3p, hsa-miR-200c-3p, hsa-miR-448, hsa-miR-30a-3p, hsa-miR-759, hsa-miR-206, hsa-miR-3180-3p, hsa-miR-1264, hsa-miR-141-3p, hsa-miR-562, hsa-miR-185-3p, hsa-miR-331-3p,
hsa-miR-27a-3p, hsa-miR-3188, hsa-miR-200a-3p, hsa-miR-34a-3p, hsa-miR-520e-3p, hsa-miR-219a-1-3p, hsa-miR-574-3p, hsa-miR-545-3p, hsa-miR-27b-3p, hsa-miR-96-3p, hsa-miR-488-3p, hsa-miR-106b-3p, hsa-miR-454-3p, hsa-miR-3166, hsa-miR-26a-2-3p, hsa-miR-107, hsa-miR-1269a, hsa-miR-4291, hsa-miR-561-3p, hsa-miR-302d-3p, hsa-miR-302a-3p, hsa-miR-302c-3p, hsa-miR-372-3p, hsa-miR-3120-3p, hsa-miR-3137,
hsa-miR-873-5p, hsa-miR-624-3p, hsa-miR-374b-3p, hsa-miR-1207-3p, hsa-miR-302b-3p, hsa-miR-520b-3p, hsa-miR-15b-3p

microRNA set: C6orf120
